GO term: synaptobrevin 2-SNAP-25-syntaxin-1a-complexin I complex
Species: Gallus gallus
Database: Gene Ontology annotations
Description: A SNARE complex that contains synaptobrevin 2 (VAMP2), SNAP-25, syntaxin 1a, and complexin I (or orthologs thereof).
Identifier: GO:0070032
Parent terms: is a SNARE complex
Aspect: cellular component
Evidence codes: IBA biological aspect of ancestor; IEA electronic annotation

Genes annotated directly (1):
- SNAP25 (synaptosome associated protein 25): part of, IBA; IEA
